PD092572
Homo sapiens, Probes & Drugs

Targets (4):
- DRD2 (dopamine receptor D2): biochemical pActivity 7.96
- ADRA1A (adrenoceptor alpha 1A): biochemical pActivity 7.24
- ADRA1B (adrenoceptor alpha 1B): biochemical pActivity 6.88
- ADRA1D (adrenoceptor alpha 1D): biochemical pActivity 7.88
